# TG(14:1(9Z)/22:5(7Z,10Z,13Z,16Z,19Z)/22:2(13Z,16Z))

Organism: Homo sapiens
Source: Harmonizome dataset HMDB Metabolites of Enzymes
Set type: metabolite
Association: protein-metabolite associations by manual literature curation
Measurement: association by literature curation

Genes (34):
APOE, PNLIPRP1, MOGAT3, P4HB, PLB1, APOA4, PNPLA3, PNLIPRP2, CPT1A, CPT1B, LIPC, PNLIP, APOB, DGAT2, CEL, CPT2, APOC3, CD36, LIPG, MOGAT1, LIPE, CES1, CETP, MGLL, LIPF,
PNPLA4, MTTP, APOA5, SLC27A1, MOGAT2, DGAT1, LIPA, LPL, APOA1

Link: http://www.hmdb.ca/metabolites/HMDB48358
